Phenotype: Anti-dsDNA antibody positivity
Species: Homo sapiens
Database: Human Phenotype Ontology gene annotations
Description: The presence of autoantibodies (immunoglobulins) in the serum that react against double-stranded DNA.
Identifier: HP:0020151
Synonyms: Anti-double-stranded DNA antibody positivity
Parent terms: is a Anti-nucleosome antibody positivity

Genes with this phenotype in their diseases (36):
- ACP5 (acid phosphatase 5, tartrate resistant): Spondyloenchondrodysplasia (ORPHA:1855, frequent)
- BANK1 (B cell scaffold protein with ankyrin repeats 1): Systemic lupus erythematosus (ORPHA:536, occasional)
- BLK (BLK proto-oncogene, Src family tyrosine kinase): Systemic lupus erythematosus (ORPHA:536, occasional)
- C4A (complement C4A (Chido/Rodgers blood group)): Systemic lupus erythematosus (ORPHA:536, occasional)
- C4B (complement C4B (Chido/Rodgers blood group)): Systemic lupus erythematosus (ORPHA:536, occasional)
- CR2 (complement C3d receptor 2): Systemic lupus erythematosus (ORPHA:536, occasional)
- CTLA4 (cytotoxic T-lymphocyte associated protein 4): Systemic lupus erythematosus (ORPHA:536, occasional)
- DNASE1 (deoxyribonuclease 1): Systemic lupus erythematosus (ORPHA:536, occasional)
- DNASE1L3 (deoxyribonuclease 1L3): autosomal systemic lupus erythematosus type 16 (OMIM:614420, 16/17)
- ETS1 (ETS proto-oncogene 1, transcription factor): Systemic lupus erythematosus (ORPHA:536, occasional)
- FCGR2B (Fc gamma receptor IIb): Systemic lupus erythematosus (ORPHA:536, occasional)
- FCGR3B (Fc gamma receptor IIIb): Systemic lupus erythematosus (ORPHA:536, occasional)
- HLA-DRB1 (major histocompatibility complex, class II, DR beta 1): Systemic lupus erythematosus (ORPHA:536, occasional)
- IGHG1 (immunoglobulin heavy constant gamma 1 (G1m marker)): Systemic lupus erythematosus (ORPHA:536, occasional)
- IKZF2 (IKAROS family zinc finger 2): immunodysregulation with variable immunodeficiency and autoimmunity (OMIM:621233, 1/1)
- IL10 (interleukin 10): Systemic lupus erythematosus (ORPHA:536, occasional)
- IRAK1 (interleukin 1 receptor associated kinase 1): Systemic lupus erythematosus (ORPHA:536, occasional)
- IRF5 (interferon regulatory factor 5): Systemic lupus erythematosus (ORPHA:536, occasional)
- ITGAM (integrin subunit alpha M): Systemic lupus erythematosus (ORPHA:536, occasional)
- JAZF1 (JAZF zinc finger 1): Systemic lupus erythematosus (ORPHA:536, occasional)
- KIAA0319L (KIAA0319 like): Systemic lupus erythematosus (ORPHA:536, occasional)
- MECP2 (methyl-CpG binding protein 2): Systemic lupus erythematosus (ORPHA:536, occasional)
- PDCD1 (programmed cell death 1): Systemic lupus erythematosus (ORPHA:536, occasional)
- PLD4 (phospholipase D family member 4): Systemic Lupus Erythematosus 18 (OMIM:621369, 3/3)
- PTPN22 (protein tyrosine phosphatase non-receptor type 22): Systemic lupus erythematosus (ORPHA:536, occasional)
- PXK (PX domain containing serine/threonine kinase like): Systemic lupus erythematosus (ORPHA:536, occasional)
- SLC7A7 (solute carrier family 7 member 7): Lysinuric protein intolerance (ORPHA:470, occasional)
- SOCS1 (suppressor of cytokine signaling 1): autoinflammatory syndrome with immunodeficiency (OMIM:619375, 3/9)
- SPP1 (secreted phosphoprotein 1): Systemic lupus erythematosus (ORPHA:536, occasional)
- STAT4 (signal transducer and activator of transcription 4): Systemic lupus erythematosus (ORPHA:536, occasional)
- TLR7 (toll like receptor 7): Systemic lupus erythematosus (ORPHA:536, occasional)
- TNFAIP3 (TNF alpha induced protein 3): Systemic lupus erythematosus (ORPHA:536, occasional)
- TNFSF4 (TNF superfamily member 4): Systemic lupus erythematosus (ORPHA:536, occasional)
- TNIP1 (TNFAIP3 interacting protein 1): Systemic lupus erythematosus (ORPHA:536, occasional)
- TREX1 (three prime repair exonuclease 1): Systemic lupus erythematosus (ORPHA:536, occasional)
- UBE2L3 (ubiquitin conjugating enzyme E2 L3): Systemic lupus erythematosus (ORPHA:536, occasional)
